microRNA set: SNRPF
Species: Homo sapiens
Database: miEAA, NPInter mature

microRNAs (40):
- hsa-miR-1231
- hsa-miR-136-3p
- hsa-miR-186-3p
- hsa-miR-188-3p
- hsa-miR-219a-1-3p
- hsa-miR-3163
- hsa-miR-320b
- hsa-miR-320c
- hsa-miR-320d
- hsa-miR-330-3p
- hsa-miR-340-3p
- hsa-miR-340-5p
- hsa-miR-361-3p
- hsa-miR-365a-3p
- hsa-miR-410-3p
- hsa-miR-4286
- hsa-miR-4429
- hsa-miR-4782-5p
- hsa-miR-495-3p
- hsa-miR-499a-3p
- hsa-miR-517-5p
- hsa-miR-518d-3p
- hsa-miR-518e-3p
- hsa-miR-518f-3p
- hsa-miR-519a-3p
- hsa-miR-519b-3p
- hsa-miR-519c-3p
- hsa-miR-520c-3p
- hsa-miR-522-3p
- hsa-miR-523-3p
- hsa-miR-526a-5p
- hsa-miR-532-3p
- hsa-miR-539-5p
- hsa-miR-548c-3p
- hsa-miR-568
- hsa-miR-5688
- hsa-miR-590-3p
- hsa-miR-601
- hsa-miR-605-5p
- hsa-miR-877-3p
